PMC3631769-srep01689-s2.xls-S10 NBS-HER2 Spliced NBS Zero I-Gene Short Name ERBB2
Homo sapiens, Enrichr library Rummagene kinases

Study: PMC3631769
Set type: gene sets mined from supplementary tables of open-access papers
Resource: https://rummagene.com/

Genes (244):
RABGGTA, MRPL24, STK10, SIRAL2, PSIP1, SYNE1, GPATCH8, MYO9A, DROSHA, SYNE2, TTC21B, BMP1, UBR4, TRMT1L, MAP4, UNC119, TPD52L1, TNFSF12-TNFSF13, DHX9, NF2, VPS13C, ARHGAP17, RNF14, PIP5K1B, LRRC1,
USP48, DPAGT1, SPICE1, NBAS, BICC1, CEMIP2, KATNIP, SPTAN1, TRIM24, DNAJC4, EDEM3, METTL22, AHI1, MEF2C, PPIP5K2, HTT, ENO1, DOCK11, SPOPL, IFT54, EFCAB7, EPS8L1, ALPK1, RPS24, RSAD1,
CHD8, EPB41L4B, OCRL, PDIA3, ANK3, SCUBE2, TRAF5, CARMIL1, TRRAP, TANK, WRAP73, MAP4K3, UHRF2, ZW10, KLHL22, WDR7, AP3B1, KYNU, PTPRG, TIAM2, DIMT1, TAF1A, DOCK10, IKBKB, BOD1L1,
PATJ, SNX29P2, CCNT2, LEF1, MAT2A, MDN1, RPS4X, CLASP2, TEP1, INTS3, SLC35E2B, THOC2, NRP2, CCDC88C, SEMA3B, TMEM131, CCHCR1, HSPA8, PACSIN3, AGPAT3, GLYCTK, CNN2, PIEZO1, NR4A1, REV3L,
NOTCH3, CDC42BPB, DGKD, CCNL2, ZBTB41, SZT2, LRRC28, AUP1, ITPR1, MAP2K2, SLC35E2A, TSC1, DENND6A, SNX29, YAP1, EPB41L1, KRI1, ALG13, PUS7, NFXL1, PSMD12, SORL1, DENND6B, CEP164, RTTN,
AGTPBP1, FRYL, CLIP3, ACTR5, NPHP3, PDPR, ANXA9, BLTP1, RC3H2, SGIP1, PACRGL, TCF12, USP25, FAHD2B, ZNF609, SF3A3, TANC2, PPL, MTHFSD, SCAF8, TNFSF12, ZC3H7A, MARK2, MYCBP2, FRA10AC1,
ITSN2, FCHO2, SH3BP2, PARD3, LCORL, PHF14, COP1, AXL, ZP3, DEF6, FOXP1, ZFYVE26, RAPGEF6, MAPK8, MADD, DUS1L, LY6K, FUT8, SDCCAG8, ITGA9, SFPQ, DICER1, MALT1, LDLRAP1, HPS5,
SPOUT1, COQ8B, VPS36, NMRK1, MGRN1, RNF216, KCNQ5, NT5C2, APC, PHF12, MPDZ, RBM41, VPS13A, TBC1D22A, CRLF3, DDI2, PLXNA1, PRKDC, FAHD2A, EIF4A1, FOCAD, DOCK9, LYRM9, MBOAT1, SORBS2,
BRAT1, ACCS, PTPN13, HCFC2, DCAF5, ZMYM6, PGK1, PHACTR2, UPF3B, FIP1L1, NCOR2, CEP104, DGUOK, MPND, ASAP1, DLG5, ABI2, CAPRIN2, CYB5R4, MACROD1, IRAK4, DENND5A, SP110, SLC35F2, NFIB,
CEP78, HEXD, SLC9A1, INTS2, CELF2, MLKL, NVL, LARP1, LIMK2, NCOA6, RPL21, CTTN, TLK1, LTN1, HMGN1, ZMYND19, ERMARD, FOXJ2, MLLT10
